Organism: Homo sapiens
Source: Enrichr
Each entry lists genes read from a pathway figure of a published paper.

PMC3781481 F2: TG, FAS, AMPD2, ACO2, KHK
PMC3782218 F1: EPO, STAT3, TFR2, HFE, IL6R, HAMP, BMP6
PMC3782237 F4: EGF, PTEN, TSC2, TSC1, MTOR
PMC3783160 F4: RAD51, RRP1, MUS81, SFR1, SWI5, GC
PMC3783819 F2: JUN, SRF, FOS, MITF, GRB2, ELK1, MTOR
PMC3783933 F1: RHEB, PTEN, TSC2, TSC1, ALK
PMC3784162 F2: TRAF6, IRF3, TRAF3, TRAF2, TAB2, TLR3
PMC7522025 F1: SMAD3, SMAD2, SMAD5, SMAD4, SMAD1
PMC3784453 F10: TG, LPL, UCP2, PGC, SIRT1
PMC3785049 F3: TBK1, TRAF6, IRF3, TRAF3, TRAF2, IRF7, TANK, TLR3
PMC139100 F8: PIP5K1A, RAC1, PLD2, PLD1, ARF6, SOS1
PMC3786223 F2: SMAD3, SMAD2, CDC34, CDC25A, IGF1
PMC4824608 F1: TGM2, HSPA9, TFEB, BCL2, ULK2, ULK1, MTOR, MCOLN1
PMC3786590 F3: KISS1, ARC, FSHR, GNRHR, KISS1R
PMC3787304 F1: STAT3, HES1, GFAP, HES3, TYR, HES5
PMC3787923 F2: RET, PTEN, MAPK1, MTOR, EGFR
PMC2945811 F1: FANCM, FAN1, ATR, ATRIP, FAAP24
PMC3788606 F3: SMAD3, SKI, SMAD2, SMAD4, MMP9, SMAD7, TGFBR1, TGFBR2
PMC3789182 F7: EGF, IL6, TSC2, TNF, TSC1, PDK1, HK2
PMC3789231 F7: GSK3B, STAT3, CDH1, ELP2, EGFR, BTRC
PMC5571864 F1: TPH2, AANAT, TPH1, DDC, NAT2, ASMT, NAT1
PMC3791178 F1: ATG3, CD4, MTOR, ATG5, ATG12
PMC387762 F5: CABIN1, ARHGAP8, MIF, GRB2, RALGDS, PACSIN2
PMC3792371 F1: IL4, ZAP70, LCK, TH, IFNG, DLD, FYN, ITK
PMC3792737 F9: EMX2, NFIB, CUX2, LHX2, PAX6, GLI3
PMC7016612 F5: PLP2, BAX, ATM, PTEN, BRCA1, AMH, PDK1
PMC3794713 F1: RET, MAX, TMEM127, MYC, VHL, NF1, BRAF
PMC7507458 F3: PFKFB3, TAFAZZIN, FSCN1, S100P, HK2
PMC3795378 F2: CXCL12, SHH, GDNF, BDNF, BMP7
PMC3796213 F2: MAF, GSK3B, GSR, UBB, KEAP1, ERP29, GCLM, CRAT
PMC7472841 F3: MAVS, TBK1, TRAF6, IRF3, TRAF3, TRAF2, IRF7
PMC7071121 F6: IGF2R, IGF1, IGF2, MTOR, IGF1R
PMC3797434 F7: MYD88, IL32, TBK1, TRAF6, IRF3, IRAK4, IRF7
PMC7367634 F6: NRAS, NF1, PTEN, BRAF, MTOR
PMC4530265 F8: INSR, IKBKB, PRKCZ, KCNJ11, IRS2, MTOR
PMC3798821 F6: CCND1, ILK, MYC, SNAI2, FN1, PARVA
PMC5362574 F8: TF, SRC, STAT1, TRF, IFNG, NOX1
PMC3800061 F2: TRAF5, XIAP, TRAF6, NOD2, TAB3, TRAF2, TAB2
PMC3800433 F1: IL33, TSLP, IL25, AHR, EGFR
PMC3805859 F1: HDAC1, DNMT3A, AGO2, AGO1, EZH2, TARBP2

Collection: PFOCR Pathways 2023
